# RIME for FOXO1 in mouse pitut

Organism: Homo sapiens
Source: Enrichr library Enrichr Users Contributed Lists 2020
Set type: gene lists contributed by users
Resource: https://maayanlab.cloud/Enrichr

Genes (1158):
KIF3C, MAP4, RPL23, PSMC5, PDCD6, MIA3, KIF2A, SFPQ, CISD3, PPP1CB, REV1, SLC25A3, PSMC4, PCCB, FARSA, RPL30, SFRP4, OTOL1, RPS14, MYO1B, HNRNPU, RPS11, ESD, GLUL, HMGB1,
CPNE2, U2AF1, CTAGE9, YWHAH, KRT72, PUF60, CBR1, PARK7, ILF2, KCTD19, HIBCH, CFH, ADCYAP1, VPS29, HSPG2, ECI1, ANP32CP, DHTKD1, IGHG2, RAB2A, DCTN2, DNM1L, RPL6, ALDH6A1, IGHG3,
NUDT12, FGB, ATP6V1H, AGPAT1, TUBA1A, EIF3CL, PRSS3, SURF4, SORBS2, EPPK1, TPI1, HNRNPAB, PPIA, RPL37AP8, RPS19, COPB2, GANC, CALR, KRT14, PHKA2, ADGRL2, RPS21, AAK1, UHRF1, HERC6,
ASXL3, PHB2, RPS27, HSPA8, BANF1, SF3B1, CYP17A1, DCX, CLTA, FAM170A, LNX2, UPF1, AFDN, IDH3G, RABL6, EEF1G, RPS6, TBCA, DHX9, GSTT1, CAD, NDUFA9, YWHAG, ALDH5A1, PLEKHA6,
EEF1D, DCTN1, FARP1, ERLIN1, HSPA4, CRYZL1, DNM1, KHDRBS1, TUT4, CCT4, PDCD4, C1QB, ARHGAP1, SOX18, ATP5MGL, GRM8, JMJD1C, ATXN2L, NDUFA10, RPS3A, RPL36, RPS20, MDH2, KRT5, ATP5IF1,
EGF, TWF1, CEP162, CSNK2A1, MRPS33, ABCB6, SLC25A11, PDAP1, NWD1, PRDX1, GLRX5, GSTM5, NIPSNAP2, SRP14, MAP1B, ACTR2, ETFB, SEC23A, NAP1L1, DDOST, TH, HNRNPCL4, RALY, METTL18, EIF4A2,
ACOT9, SKP1, FKBP15, ELOB, CTAGE4, RPN1, C4B_2, HDHD5, MRPL14, TMC5, MPST, SPTAN1, JUP, ATP7B, SASH3, RAB7A, UBE2L3, PSMA6, ATP5MF, RWDD2A, PTBP1, NFS1, MAP2, RPS17, MTR,
SCN11A, HK1, SEC22B, RPL13, EIF3A, IDH3B, AKR7L, KRT2, PLK1, PRSS3P2, MIA2, PKP4, GRM2, DNAJA3, AP1B1, CPEB1, CEP164, EIF2S1, ACAD8, STXBP1, KGD4, SLC25A5, EIF3L, CDK5, YBX1,
NDUFA13, EIF4E, NDUFV2, BCKDHA, ACLY, UBA1, SIRT5, CYFIP2, MAP1LC3A, RPS15A, NEFM, HBB, PTPN20, TLR4, MCTP2, CSNK1D, CD2AP, ARPC3, USP9X, TGM2, GALR2, DPYSL2, PNPLA6, HADHA, DDX39B,
BHLHE40, TOLLIP, EIF3H, PRIM1, RPL9, TMEM259, KMT5C, HNRNPCL1, PDIA3, AFG3L2, ATP1A1, AK1, MRPL22, KRT15, DBT, RGL3, PCBP2, ATP6V1A, MATR3, CERS5, TXNDC17, CCAR2, NEDD4, RDX, HNRNPA0,
RBM39, RUVBL2, PPP1R3C, ATP5F1B, TMPRSS13, RPS3, POU1F1, SOD2, SYT17, HYDIN, TPM3, ZNF668, DYNC1I2, PPP2R2A, VWA8, PLEKHG5, HP1BP3, TXNL1, TUBB4B, RHOB, EIF4H, COMMD1, DDX17, KRT1, AZI2,
GALK1, SMARCA2, RPS27A, TDRD6, PC, SNRPGP15, SRSF10, CCT5, AKT3, ATP6V1B2, GCDH, HSPB1, LRRC59, EIF5AL1, NDUFV1, ARPC2, TCF15, LRPPRC, SLC25A12, TMEM64, MTMR9, ACADS, FKBP3, ALDOA, ATP5PD,
LRP1, PRMT1, ABHD14B, UQCRFS1, API5, RAN, MYL6, SRP54, EIF3C, EIF1B, PYGB, MRPS18A, DOCK7, RPL26, KRT79, SLC25A22, RPS5, PSMD3, TOMM34, CARM1, TUBA4A, KRT7, NNT, HACD3, HNRNPDL,
C4A, ACADL, KRT75, GNB1, RPS29, PURA, TUBB4A, KRT8, BCAS2, POMC, RPL35A, SUMO2, GPR132, PLG, FARS2, GDPD5, ATRX, ST13, MMUT, ARFGAP2, MSI2, RPS2, PRDX2, PRL, WASHC5,
IMPG2, YWHAZ, CSH2, RPL3, RAP1A, MKKS, ARCN1, EIF4G1, RBM14, ATP1A3, SMTNL1, NDUFB4, TNIP2, MLYCD, HAAO, MCRS1, ZNFX1, GNG2, SLC25A4, SUCLG1, CHID1, INA, MTCH2, FASN, MAPK1,
MFF, DYM, UBE2L5, PEBP1, KRT18, MSRB3, CDC42, GMPS, MAP2K1, NUP93, NDUFS1, PDHX, FDFT1, SEPTIN11, TUBB2A, ARPC1A, SEC61B, SERBP1, IGHG1, RPL8, SMC4, PDXDC2P, RUVBL1, DGLUCY, CCT2,
KRT77, TRIM25, HNRNPUL1, PMS2, ARFGAP3, SNRPA1, INO80, FKBP6, TNPO1, HSD17B8, PCLO, EPB41L2, ACTR1B, LUC7L2, VIM, INMT, PTPRN2, PKM, AARSD1, NONO, SLC39A7, STT3A, SUCLG2, CAND1, CS,
PDHA1, LASP1, ATP5F1C, CAP1, PFAS, CBX3, SRP68, ANXA2, PCBP1, HSD17B10, MRPL32, ATP5MC2, ATP5PO, TRIM56, CSNK2A3, YTHDC2, H1-0, SDHB, KHSRP, ANLN, ELAVL1, FGA, VAT1, FAM120C, SSB,
TUBA1B, HNRNPH1, LATS2, OSBPL8, SCRN1, CDC27, RNF222, CDK5RAP2, PPP2CA, LYPLA2, PPA2, MTO1, CLPB, H1-5, RPS10, SARS2, RPS16, SRSF2, FLNA, CIRBP, RPS12, RRBP1, PACSIN1, PSME1, GAPDH,
NEMF, DHX30, SPTBN1, ACADM, PASK, SEPTIN2, LAMC1, B4GALT5, CALM1, NDUFS3, H1-4, GNAS, CCT8, COPG1, ACSF2, SRCIN1, SAR1A, PHACTR3, VDAC2, KDM5C, SRSF5, ATP5F1E, AKIP1, FABP5, INSRR,
ANXA2P2, ALDH2, MYO1C, CLU, ST13P5, KRT19, STIP1, CSH1, TARDBP, IPO5, CTBP1, SLC5A1, FH, HNRNPUL2, ANP32E, MCAT, RPL39, CCDC22, GDA, ADAM23, LTA4H, ARPC5L, RNH1, PRSS1, HIBADH,
NRAP, HDLBP, MASTL, TNFRSF13B, GLRX3, ATP5F1D, USP5, LMNB1, RPL22, CKB, PLEKHA7, VCP, TNS3, HMCN1, HTATSF1, PYCR1, MYPN, ROS1, PTPRN, COTL1, DNASE1, INSR, GGT7, KRT6B, YWHAE,
DYNC2H1, RPL14, AP2A1, DUSP3, SRSF1, RPL31, RPN2, ATP6V1G1, CIP2A, RBM3, FMN1, AKR7A2, HDAC7, LYPLA1, ODF2, DDX5, SMARCE1, FBXL13, MAPRE1, FILIP1, CTNNA1, GAPDHS, GH2, HNRNPA3, EIF4A1,
POM121L2, SEC23IP, DNPEP, KATNAL2, ACTB, FXR1, HSP90AA4P, TPM1, PSPC1, FAU, TRA2B, TCP1, RPLP2, TSPYL5, CSHL1, RGS7BP, TRIM21, PDXDC1, FRS2, C3, SF1, FSIP2, DPYSL5, DYNLL2, FUBP1,
ACAT1, RBBP4, HTRA4, TMEM38A, SQSTM1, KIF1B, RIPOR1, HGS, NDUFA7, OXT, MRPL16, RACK1, SMC3, L3MBTL3, RPS24, FARSB, CAMK2B, UBXN1, GMDS, COPS4, ASS1, OTUB1, CRIP2, PMM1, RPS8,
USP24, HNRNPL, GOT2, CPE, HSPE1, C1QA, SEC61A1, DLGAP4, MIF, FOXO1, NDUFS7, PFDN2, AKR7A3, PAFAH1B1, PEX10, SRI, HSPA9, GHR, ACBD6, RNF40, SGSM1, KRT17, METTL3, DECR1, CSDE1,
TLN1, VPS45, HSP90AB3P, COPB1, SPG7, RPL13A, RPL10A, HSPA5, MRPS12, ST13P4, TMEM65, CCT3, RAB3IP, HNRNPD, MYO5A, ASAP2, EIF4A3, RPLP0P6, HSP90AB1, IGFBP5, PTGES3L-AARSD1, COBL, AKR1B1, CTTN, NCAM2,
MSL2, SYTL4, CTNND1, CYC1, ACAA2, NPM1, RPL7, PABPC1, CRMP1, HTT, H1-1, AP2B1, PPP2R1A, MOAP1, DYNC1H1, EIF5, RAB1C, C1QC, HNRNPCL2, LYRM4, RPS9, PRPF8, DNASE1L1, SLC13A3, SCP2,
NME1, COPZ1, TUFM, MRPS24, FGG, CAPZA2, ERH, DEPTOR, DNA2, CTAGE1, GLI3, SF3B3, HINT1, COPE, HIF3A, AGO2, ACADSB, TM9SF1, FSCN1, ALDH4A1, SACM1L, DRC12, ABAT, PRKACA, NRP2,
ALYREF, RPL29, CNOT12, BCKDHB, TBX15, UQCRC2, GLUD2, EPCAM, ACTR3B, CCDC88C, PYCR2, RPS25, STAM, HSD17B3, POFUT3, HADHB, G3BP1, FKBP11, EHD3, CLTC, FHDC1, RPL12, PHACTR1, ACTA2, EXOSC10,
KAT2B, AFP, TEX15, CABYR, ACTN1, RAB27A, MCCC1, GRPEL1, CDH2, MRPL33, TUBB3, HINT3, UQCRQ, LONP1, ACADVL, GSPT1, SDHA, ALB, GLUD1, OXCT1, SWI5, PCCA, PDLIM5, ATIC, MAP7D3,
LMNA, TXNRD3, RTKN, ALDH9A1, DLST, RBPJL, EIF3B, ARPC4, CORO7, RAB10, PGK1, PSMC1, RAB1B, SUCLA2, RRP12, HAX1, SND1, YWHAQ, EIF3I, SEC31A, RAB1A, SNRPD3, MDH1, MYOD1, XIRP2,
SNRPD1, SLC12A4, SEC13, KRT16, UBAP2L, CFL1, NEBL, MPC2, H2AC8, VAPA, KRT73, ATP5PB, ATP5PF, ACO2, ERLIN2, HNRNPC, EIF3G, ANXA6, TSHZ1, CLPTM1L, PSMB6, DSTN, RAB14, LMNB2, HMGN2,
RPL19, BPHL, ITM2B, GSTM1, RPL26L1, STOML2, CORO1B, LAP3, MYH9, KRT10, NUDT21, PAFAH1B2, GDI2, PDCD6IP, RFC1, DDX6, NDUFS4, PRDX5, ARF6, SV2C, ATP5ME, MRPL46, CNN3, DAG1, OGA,
MYO6, POLK, DDX1, STRBP, MAP6, RPSA, PRDM16, ARF1, RPL5, HNRNPM, CACYBP, HNRNPA1, KCNS3, KIF5B, KRT76, HNRNPA2B1, YWHAB, TAGLN2, LAMA2, FABP5P3, MBP, KRT6A, DLD, TPM4, SGIP1,
USO1, S100A10, GPR19, SRPRB, C4B, PRPF19, LRIG1, CCDC8, STT3B, ARHGEF10L, THAP11, BUB3, HSD17B4, PRMT9, LDHD, MCCC2, SERAC1, PABPC3, RPLP0, SLC35F3, SYN1, AUH, PABPN1, CHCHD3, TIGD5,
SDF4, RPS26, KCNQ5, PLEC, MOSPD2, ERCC4, UBXN8, H2AC4, RPL28, RPL18A, LRRC14, ECPAS, GCN1, HINT2, RPL32, MME, ERBIN, UCHL1, SNRNP70, PRDX3, TGIF1, SACS, H2AX, HSD11B1, ETFDH,
PSMB1, KRT25, RPL23A, DSP, TMEM135, DST, FECH, OGDH, TOMM70, PRSS2, CMAS, SYNCRIP, ADD3, CMPK1, CNTN3, EAF1, EIF5A, SQOR, MECP2, ANP32A, RPS26P11, NSF, RBM14-RBM4, SPCS2, EEF2,
VDAC3, RPL24, SPART, HBD, CTAGE6, ARF4, TNFSF13, USP7, ANXA5, EXOC7, ATP5F1A, UFM1, TTN, HNRNPK, EEF1A2, DENND4C, G3BP2, RHOT1, HSPD1, SEPTIN9, SPAG9, EIF3D, PSMD2, RPL34, LCT,
CCT7, HMGCL, RIBC1, VPS8, SF3A1, TSLIG3B, ETFA, SUB1, SUCO, GLG1, IDH2, AHCYL1, ENO1, KRT13, PFN2, RPSA2, IKBKE, RPL36A, FUS, AHCY, RPL27, EIF4B, ATP2A2, SYNPO, RPL17,
GNAO1, MRPL34, C1QBP, GGNBP1, ALG2, PFN1, RBMX, RPS7, ELP3, SERPINC1, SORBS1, AP2A2, SCG2, GSN, WDR1, NACA, ALOX15, KRT6C, RPS28, SSTR5, SRSF3, TRIM28, IGKC, SLAIN2, ZBTB41,
ANK2, CAMK2D, COXFA4, GPX4, RPL27A, CANX, FGR, CBR4, NEURL2, SEC23B, NUCLEOLIN, SEPSECS, ACTN4, ZNF804A, CTNNA2, FGF1, YIPF6, PFKL, HSP90AA1, HNRNPF, RPL22L1, SNX14, SNRPB, MYH10, RPL37A,
U2AF2, DNAJA2, PPARGC1A, ECHS1, UQCRFS1P1, CCT6A, AP2S1, GIT1, HADH, NID1, ALDH18A1, ADAMTS2, MSN, CSE1L, PPARD, CCDC110, MAP3K7, TECR, BTF3, RAD51C, PGD, CTAGE15, DLAT, GNAI1, SYT16,
RPL18, TPD52L2, ANO5, OAT, SUZ12, NIPSNAP1, ATP5MG, SLIRP, PRKCE, DNAJC6, COPA, IMMT, NUDCD3, IVD, PRKAR1A, SARNP, SNRPG, COG5, FKBP4, S100A11, H1-3, RPL38, FLNB, EEF1A1P5, SNRNP200,
EEF1A1, CXCL14, TFAP2D, RPS4X, IDH3A, COL16A1, PCK2, SCYL1, CHGB, CTNNB1, GRHPR, RPL7A, GH1, RPS18, IARS2, SEPTIN7, RPS13, TSG101, PTCD1, HPN, RPS15, IGHG4, DDX3X, ATXN10, THRAP3,
PDHB, NVL, RAB33B, SNTA1, AVP, RPS23, EFNA4, PRDX6, DSC1, PPID, PPP1CA, NUCKS1, ATP5F1EP2, RPL4, HNRNPA1L3, POLR2A, MTRF1L, CTAGE8, SNRPD2, XDH, VCL, SUGT1, RPL21, AKR1A1, GALNT1,
BCKDK, RPL15, PYCR3, UFL1, HNRNPA1L2, RTEL1, RPL11, RTCB
